Regulator: Dhx38 (DEAH-box helicase 38)
Species: Mus musculus
Database: RegNetwork

Targets (63):
- Ccar1 (cell division cycle and apoptosis regulator 1)
- Cdc40 (cell division cycle 40)
- Clp1 (CLP1, cleavage and polyadenylation factor I subunit)
- Cpsf1 (cleavage and polyadenylation specific factor 1)
- Cpsf2 (cleavage and polyadenylation specific factor 2)
- Cpsf3 (cleavage and polyadenylation specificity factor 3)
- Cpsf7 (cleavage and polyadenylation specific factor 7)
- Cstf2 (cleavage stimulation factor, 3' pre-RNA subunit 2)
- Cstf3 (cleavage stimulation factor, 3' pre-RNA, subunit 3)
- Dhx9 (DExH-box helicase 9)
- Eftud2 (elongation factor Tu GTP binding domain containing 2)
- Gtf2f1 (general transcription factor IIF, polypeptide 1)
- Gtf2f2 (general transcription factor IIF, polypeptide 2)
- Hnrnpa0 (heterogeneous nuclear ribonucleoprotein A0)
- Hnrnpa2b1 (heterogeneous nuclear ribonucleoprotein A2/B1)
- Hnrnpf (heterogeneous nuclear ribonucleoprotein F)
- Hnrnpu (heterogeneous nuclear ribonucleoprotein U)
- Hnrnpul1 (heterogeneous nuclear ribonucleoprotein U-like 1)
- Lsm2 (LSM2 homolog, U6 small nuclear RNA and mRNA degradation associated)
- Ncbp1 (nuclear cap binding protein subunit 1)
- Ncbp2 (nuclear cap binding protein subunit 2)
- Nxf1 (nuclear RNA export factor 1)
- Pcbp1 (poly(rC) binding protein 1)
- Pcbp2 (poly(rC) binding protein 2)
- Polr2b (polymerase (RNA) II (DNA directed) polypeptide B)
- Polr2d (polymerase (RNA) II (DNA directed) polypeptide D)
- Polr2e (polymerase (RNA) II (DNA directed) polypeptide E)
- Polr2f (polymerase (RNA) II (DNA directed) polypeptide F)
- Polr2g (polymerase (RNA) II (DNA directed) polypeptide G)
- Polr2h (polymerase (RNA) II (DNA directed) polypeptide H)
- Polr2i (polymerase (RNA) II (DNA directed) polypeptide I)
- Polr2j (polymerase (RNA) II (DNA directed) polypeptide J)
- Polr2k (polymerase (RNA) II (DNA directed) polypeptide K)
- Polr2l (polymerase (RNA) II (DNA directed) polypeptide L)
- Prpf4 (pre-mRNA processing factor 4)
- Prpf6 (pre-mRNA splicing factor 6)
- Prpf8 (pre-mRNA processing factor 8)
- Rbm5 (RNA binding motif protein 5)
- Sf3a1 (splicing factor 3a, subunit 1)
- Sf3a3 (splicing factor 3a, subunit 3)
- Sf3b1 (splicing factor 3b, subunit 1)
- Sf3b2 (splicing factor 3b, subunit 2)
- Sf3b3 (splicing factor 3b, subunit 3)
- Sf3b4 (splicing factor 3b, subunit 4)
- Sf3b5 (splicing factor 3b, subunit 5)
- Sf3b6 (splicing factor 3B, subunit 6)
- Smc1a (structural maintenance of chromosomes 1A)
- Snrnp200 (small nuclear ribonucleoprotein 200 (U5))
- Snrnp40 (small nuclear ribonucleoprotein 40 (U5))
- Snrnp70 (small nuclear ribonucleoprotein 70 (U1))
- Snrpa1 (small nuclear ribonucleoprotein polypeptide A')
- Snrpd1 (small nuclear ribonucleoprotein D1)
- Snrpd3 (small nuclear ribonucleoprotein D3)
- Snrpf (small nuclear ribonucleoprotein polypeptide F)
- Snrpg (small nuclear ribonucleoprotein polypeptide G)
- Srsf1 (serine and arginine-rich splicing factor 1)
- Srsf11 (serine and arginine-rich splicing factor 11)
- Srsf6 (serine and arginine-rich splicing factor 6)
- Srsf9 (serine and arginine-rich splicing factor 9)
- Sugp1 (SURP and G patch domain containing 1)
- U2af1 (U2 small nuclear ribonucleoprotein auxiliary factor (U2AF) 1)
- U2af2 (U2 small nuclear ribonucleoprotein auxiliary factor (U2AF) 2)
- Upf3b (UPF3 regulator of nonsense transcripts homolog B (yeast))
